# actin cytoskeleton

Organism: Drosophila melanogaster
Source: FlyBase phenotype annotations (phenotypic class, or the anatomical structure affected)

Genes whose perturbation gives this phenotype (30):
- nuf (nuclear fallout): nuf<1> (embryonic stage) PMID:14530382
- RhoGEF2 (Rho guanine nucleotide exchange factor 2): RhoGEF2<04291> (blastoderm stage, germline clone) PMID:15699213
- if (inflated): if<17> (embryonic stage 17) PMID:17618618; if<21> (embryonic stage 17) PMID:17618618; if<35> (embryonic stage 17) PMID:17618618; 1 more
- cpb (capping protein beta): cpb<bnd1> (somatic clone) PMID:16143599
- cpa (capping protein alpha): cpa<unspecified> (somatic clone) PMID:16143599
- rin (rasputin): rin<3> (oogenesis stage S10) PMID:24069162; rin<3> (oogenesis stage S11) PMID:24069162
- beta-Spec (beta Spectrin): β-Spec<FY18> (cell autonomous, somatic clone) PMID:25589787
- Vps28 (Vacuolar protein sorting 28): Vps28<k16503> (embryonic stage, germline clone) PMID:15728719
- SCAR (SCAR): SCAR<k13811> PMID:21098115
- Vrp1 (Verprolin 1): Vrp1<S1946> PMID:21098115
- flw (flapwing): flw<6> PMID:15269282
- Vps2 (Vacuolar protein sorting 2): Vps2<2> (somatic clone - Minute background, third instar larval stage) PMID:23676709
- Hem (HEM-protein): Hem<J4-48> PMID:21098115
- arm (armadillo): arm<3> (embryonic stage, maternal effect) PMID:14676307
- Dora (Dorado): Dora<A> (P-stage, somatic clone) PMID:35940847
- Btk (Bruton tyrosine kinase): Btk<k00206> PMID:16000381
- Pkc53E (Protein C kinase 53E): Pkc53E<Δ28> (adult stage) PMID:37201584
- Tre1 (Trapped in endoderm 1): Tre1<attP> (adult stage) PMID:38096817; Tre1<attP> (adult stage, somatic clone) PMID:38096817
- Rip11 (Rab11 interacting protein): Rip11<KG02485> (somatic clone) PMID:17517962
- bnl (branchless): bnl<JR69> (pupal stage, somatic clone) PMID:22384378
- kel (kelch): kel<DE1> (adult stage, female) PMID:26384358
- Cul3 (Cullin 3): Cul3<gft2> (adult stage, female) PMID:26384358
- btl (breathless): btl<LG19> (pupal stage, somatic clone) PMID:22384378
- bs (blistered): bs<03267> (embryonic stage) PMID:33112231
- Rab6 (Rab6): Rab6<D23D> (germ-line clone) PMID:17329360
- TM9SF4 (Transmembrane 9 superfamily protein member 4): TM9SF4<1> PMID:18796536
- tsr (twinstar): tsr<k05633> (somatic clone) PMID:16143599
- Rho1 (Rho1): Rho1<L3> (blastoderm stage, germline clone) PMID:15699213
- shot (short stop): shot<ΔEGC> (embryonic stage) PMID:33112231; shot<3> (embryonic stage) PMID:33112231; shot<k03405> (embryonic stage) PMID:33112231
- Abl (Abl tyrosine kinase): Abl<4> (embryonic stage, maternal effect) PMID:14676307
